Organism: Sus scrofa
Source: TISSUES (Jensen lab), experiments channel; confidence from 1 to 5 (part 1 of 5)
Aspect: BrendaTissueOBO

Genes annotated directly (197):
- A0A287AW63_PIG: confidence 2, Aarhus | confidence 0, Array | confidence 1, FAANG
- ABCC9: confidence 1, Aarhus | confidence 2, Array | confidence 0, FAANG
- ABHD14A: confidence 2, Aarhus | confidence 0, Array | confidence 1, FAANG
- ABLIM1: confidence 1, Aarhus; FAANG | confidence 3, Array
- ACBD6: confidence 1, Aarhus | confidence 0, Array | confidence 2, FAANG
- ACKR1: confidence 1, Aarhus | confidence 0, Array | confidence 2, FAANG
- ACTA1: confidence 2, Aarhus | confidence 0, Array | confidence 1, FAANG
- AKR7A2: confidence 1, Aarhus | confidence 0, Array | confidence 2, FAANG
- ALB: confidence 2, Aarhus | confidence 0, Array | confidence 1, FAANG
- APP: confidence 3, Aarhus; Array | confidence 2, FAANG
- ARHGEF9: confidence 0, Aarhus | confidence 2, Array
- ARPC3: confidence 2, Aarhus | confidence 1, Array | confidence 3, FAANG
- ARVCF: confidence 1, Aarhus | confidence 2, Array | confidence 0, FAANG
- ASCC2: confidence 0, Aarhus | confidence 2, Array
- ATP5F1E: confidence 3, Aarhus | confidence 1, Array | confidence 2, FAANG
- ATP5MK: confidence 3, Aarhus | confidence 0, Array | confidence 2, FAANG
- ATP6V0C: confidence 2, Aarhus | confidence 1, Array | confidence 3, FAANG
- ATXN1: confidence 1, Aarhus | confidence 2, Array | confidence 0, FAANG
- BBX: confidence 1, Aarhus | confidence 2, Array | confidence 0, FAANG
- BCCIP: confidence 2, Aarhus | confidence 0, Array | confidence 1, FAANG
- BLVRB: confidence 2, Aarhus | confidence 0, Array | confidence 3, FAANG
- BMP6: confidence 2, Aarhus | confidence 1, Array | confidence 0, FAANG
- BOK (BCL2 family apoptosis regulator BOK): confidence 2, Aarhus | confidence 0, Array; FAANG
- C14orf119: confidence 2, Aarhus | confidence 0, Array | confidence 1, FAANG
- C19orf12: confidence 2, Aarhus | confidence 0, Array | confidence 1, FAANG
- CAMKK1: confidence 1, Aarhus | confidence 0, Array | confidence 2, FAANG
- CCDC12: confidence 2, Aarhus | confidence 0, Array | confidence 1, FAANG
- CCDC59: confidence 1, Aarhus | confidence 0, Array | confidence 2, FAANG
- CCL2: confidence 1, Aarhus | confidence 0, Array | confidence 2, FAANG
- CD2BP2: confidence 2, Aarhus | confidence 0, Array | confidence 1, FAANG
- CD300C: confidence 2, Aarhus | confidence 0, Array | confidence 1, FAANG
- CHMP1A: confidence 1, Aarhus | confidence 0, Array | confidence 2, FAANG
- CLMB (calcimembrin): confidence 2, Aarhus | confidence 0, Array | confidence 1, FAANG
- CNP (2',3'-cyclic nucleotide 3' phosphodiesterase): confidence 2, Aarhus | confidence 0, Array | confidence 1, FAANG
- CNPY2: confidence 2, Aarhus | confidence 0, Array | confidence 1, FAANG
- COL1A1: confidence 2, Aarhus | confidence 0, FAANG
- COL6A3: confidence 1, Aarhus; FAANG | confidence 3, Array
- COMMD2: confidence 1, Aarhus | confidence 0, Array | confidence 2, FAANG
- COPS8: confidence 2, Aarhus | confidence 0, Array | confidence 1, FAANG
- COX7B: confidence 3, Aarhus
- CRACDL: confidence 1, Aarhus | confidence 0, Array | confidence 2, FAANG
- CRELD2: confidence 2, Aarhus | confidence 0, Array | confidence 1, FAANG
- CTSV: confidence 1, Aarhus | confidence 0, Array | confidence 2, FAANG
- CYB5R1: confidence 1, Aarhus | confidence 0, Array | confidence 2, FAANG
- CYBB: confidence 2, Aarhus | confidence 3, Array
- CYBC1: confidence 1, Aarhus | confidence 0, Array | confidence 2, FAANG
- DCTN2 (dynactin subunit 2): confidence 2, Aarhus | confidence 0, Array | confidence 1, FAANG
- DHRS1: confidence 1, Aarhus | confidence 0, Array | confidence 2, FAANG
- DHRS4: confidence 1, Aarhus | confidence 0, Array | confidence 2, FAANG
- DTX3: confidence 2, Aarhus | confidence 0, Array | confidence 1, FAANG
- DYM: confidence 1, Aarhus | confidence 0, Array | confidence 2, FAANG
- DYRK1A: confidence 1, Aarhus | confidence 2, Array | confidence 0, FAANG
- ECRG4: confidence 2, Aarhus | confidence 0, Array | confidence 1, FAANG
- EGFL7: confidence 1, Aarhus | confidence 0, Array | confidence 2, FAANG
- EGLN2: confidence 2, Aarhus | confidence 0, Array | confidence 1, FAANG
- EIF4E2: confidence 1, Aarhus | confidence 0, Array | confidence 2, FAANG
- ELMOD3 (ELMO domain containing 3): confidence 1, Aarhus | confidence 0, Array | confidence 2, FAANG
- EMSY: confidence 0, Aarhus | confidence 2, Array | confidence 1, FAANG
- EVI2A: confidence 1, Aarhus | confidence 0, Array | confidence 2, FAANG
- EYA1: confidence 1, Aarhus | confidence 2, Array | confidence 0, FAANG
- F1S4M2_PIG: confidence 3, Aarhus | confidence 2, Array
- F1SMQ1_PIG: confidence 3, Aarhus | confidence 1, FAANG
- FBN1: confidence 1, Aarhus | confidence 2, Array | confidence 0, FAANG
- FGFR1: confidence 2, Aarhus | confidence 0, Array | confidence 1, FAANG
- FLOT2: confidence 2, Aarhus | confidence 0, Array | confidence 1, FAANG
- FRG1: confidence 1, Aarhus | confidence 0, Array | confidence 2, FAANG
- G6PC3: confidence 1, Aarhus | confidence 0, Array | confidence 2, FAANG
- GMFG (glia maturation factor gamma): confidence 2, Aarhus | confidence 1, Array | confidence 3, FAANG
- GPR82: confidence 3, Aarhus | confidence 2, Array
- GSTO1: confidence 1, Aarhus | confidence 0, Array | confidence 2, FAANG
- GTF3C1: confidence 2, Aarhus | confidence 0, Array | confidence 1, FAANG
- HDAC1: confidence 1, Aarhus | confidence 2, Array | confidence 0, FAANG
- HEXIM1: confidence 2, Aarhus | confidence 0, Array | confidence 1, FAANG
- HIPK3: confidence 2, Aarhus | confidence 0, Array | confidence 1, FAANG
- HNMT: confidence 1, Aarhus | confidence 0, Array | confidence 2, FAANG
- IFT43: confidence 1, Aarhus | confidence 0, Array | confidence 2, FAANG
- IGF2: confidence 3, Array | confidence 1, FAANG
- IKZF2: confidence 1, Aarhus | confidence 2, Array | confidence 0, FAANG
- IL33: confidence 1, Aarhus | confidence 0, Array | confidence 2, FAANG
- IL7R: confidence 1, Aarhus | confidence 0, Array | confidence 2, FAANG
- ISLR: confidence 2, Aarhus | confidence 0, Array | confidence 1, FAANG
- ITGB7: confidence 2, Aarhus | confidence 0, Array | confidence 1, FAANG
- ITIH3: confidence 1, Aarhus | confidence 0, Array | confidence 2, FAANG
- JAML: confidence 2, Aarhus | confidence 0, Array | confidence 1, FAANG
- KLHDC2: confidence 1, Aarhus | confidence 0, Array | confidence 2, FAANG
- LAMP2 (lysosomal associated membrane protein 2): confidence 2, Aarhus | confidence 3, Array
- LAMTOR2: confidence 1, Aarhus | confidence 0, Array | confidence 2, FAANG
- LAPTM5: confidence 3, Aarhus | confidence 1, Array | confidence 2, FAANG
- LHFPL6: confidence 2, Aarhus | confidence 0, FAANG
- LMBRD2: confidence 1, Aarhus | confidence 2, Array | confidence 0, FAANG
- LMNA: confidence 2, Aarhus | confidence 0, Array | confidence 1, FAANG
- LOC100516039: confidence 1, Aarhus | confidence 0, Array | confidence 2, FAANG
- LOC100519675: confidence 3, Aarhus | confidence 2, Array | confidence 1, FAANG
- LOC100523526: confidence 2, Aarhus | confidence 0, FAANG
- LOC100621389-5: confidence 3, Array | confidence 1, FAANG
- LOC100623742 (small ribosomal subunit protein eS19 pseudogene): confidence 3, Aarhus | confidence 0, FAANG
- LOC100624077 (uncharacterized LOC100624077): confidence 3, FAANG
- LOC100739087: confidence 3, Aarhus | confidence 1, FAANG
- LTBR: confidence 1, Aarhus | confidence 0, Array | confidence 2, FAANG
- LYPLA2 (lysophospholipase 2): confidence 1, Aarhus | confidence 0, Array | confidence 2, FAANG
- LYZ: confidence 2, Aarhus | confidence 0, Array | confidence 1, FAANG
- MCAM: confidence 2, Aarhus | confidence 0, Array | confidence 1, FAANG
- MGAT2: confidence 2, Aarhus | confidence 0, Array | confidence 1, FAANG
- MRPL22: confidence 2, Aarhus | confidence 0, Array | confidence 1, FAANG
- MRPS17: confidence 1, Aarhus | confidence 0, Array | confidence 2, FAANG
- MRPS7: confidence 1, Aarhus | confidence 0, Array | confidence 2, FAANG
- MRTO4: confidence 1, Aarhus | confidence 0, Array | confidence 2, FAANG
- MSMB: confidence 2, Aarhus | confidence 0, Array | confidence 3, FAANG
- MTCL2: confidence 1, Aarhus | confidence 2, Array | confidence 0, FAANG
- MYBBP1A: confidence 2, Aarhus | confidence 0, Array | confidence 1, FAANG
- NEK6 (NIMA related kinase 6): confidence 1, Aarhus | confidence 0, Array | confidence 2, FAANG
- NFAT5: confidence 1, Aarhus; FAANG | confidence 3, Array
- NME3: confidence 2, Aarhus | confidence 0, Array | confidence 1, FAANG
- NMRAL1: confidence 1, Aarhus | confidence 0, Array | confidence 2, FAANG
- NOP10: confidence 2, Aarhus | confidence 1, Array | confidence 3, FAANG
- NT5E: confidence 1, Aarhus | confidence 0, Array | confidence 2, FAANG
- OLFML3: confidence 2, Aarhus | confidence 0, Array | confidence 1, FAANG
- PACS1: confidence 1, Aarhus | confidence 0, Array | confidence 2, FAANG
- PAQR9: confidence 1, Aarhus | confidence 0, Array | confidence 2, FAANG
- PDE4D: confidence 0, Aarhus | confidence 2, Array | confidence 1, FAANG
- PDK4: confidence 1, Aarhus | confidence 0, Array | confidence 2, FAANG
- PGK1 (phosphoglycerate kinase 1): confidence 2, Aarhus | confidence 3, Array
- PHIP: confidence 1, Aarhus | confidence 2, Array | confidence 0, FAANG
- PIK3R1: confidence 0, Aarhus | confidence 2, Array | confidence 1, FAANG
- PLAAT3: confidence 1, Aarhus | confidence 0, Array | confidence 2, FAANG
- PLK2: confidence 1, Aarhus | confidence 0, Array | confidence 2, FAANG
- PPID: confidence 1, Aarhus | confidence 0, Array | confidence 2, FAANG
- PPIF: confidence 1, Aarhus | confidence 2, Array | confidence 0, FAANG
- PPT1: confidence 1, Aarhus | confidence 2, Array | confidence 0, FAANG
- PRPSAP2: confidence 2, Aarhus | confidence 0, Array | confidence 1, FAANG
- PRRC2B: confidence 2, Aarhus | confidence 0, Array | confidence 1, FAANG
- PSMC2: confidence 2, Aarhus | confidence 0, Array | confidence 1, FAANG
- PSMD14: confidence 1, Aarhus | confidence 0, Array | confidence 2, FAANG
- PTOV1: confidence 2, Aarhus | confidence 0, Array | confidence 1, FAANG
- PTPN18 (protein tyrosine phosphatase non-receptor type 18): confidence 2, Aarhus | confidence 0, Array | confidence 1, FAANG
- RAB13 (RAB13, member RAS oncogene family): confidence 1, Aarhus | confidence 0, Array | confidence 2, FAANG
- RABL6 (RAB, member RAS oncogene family like 6): confidence 1, Aarhus | confidence 0, Array | confidence 2, FAANG
- RAF1: confidence 1, Aarhus | confidence 0, Array | confidence 2, FAANG
- RASL11A: confidence 2, Aarhus | confidence 0, Array | confidence 1, FAANG
- RC3H2: confidence 1, Aarhus | confidence 2, Array | confidence 0, FAANG
- RPL21: confidence 2, Aarhus | confidence 1, Array | confidence 3, FAANG
- RPL22L1: confidence 1, Aarhus | confidence 0, Array | confidence 2, FAANG
- RPL23: confidence 3, FAANG
- RPL23A: confidence 3, Aarhus
- RPL27: confidence 2, Aarhus | confidence 0, Array | confidence 3, FAANG
- RPL27A: confidence 2, Aarhus | confidence 1, Array | confidence 3, FAANG
- RPL31: confidence 3, Aarhus | confidence 0, FAANG
- RPL37: confidence 3, FAANG
- RPL7: confidence 1, Array | confidence 3, FAANG
- RPS2: confidence 1, Array | confidence 3, FAANG
- RPS4X: confidence 3, Aarhus; Array
- RUBCN: confidence 1, Aarhus | confidence 2, Array | confidence 0, FAANG
- S100A12: confidence 0, Aarhus; Array | confidence 2, FAANG
- SAT1: confidence 3, Aarhus | confidence 2, Array
- SCD5: confidence 1, Aarhus | confidence 2, Array | confidence 0, FAANG
- SDS: confidence 1, Aarhus | confidence 0, Array | confidence 2, FAANG
- SELENOS: confidence 2, Aarhus | confidence 0, Array | confidence 1, FAANG
- SERTAD1: confidence 2, Aarhus | confidence 0, Array | confidence 1, FAANG
- SH3GLB2: confidence 1, Aarhus | confidence 0, Array | confidence 2, FAANG
- SLA-DRB1: confidence 3, Aarhus; Array | confidence 2, FAANG
- SLC30A6: confidence 1, Aarhus | confidence 2, Array | confidence 0, FAANG
- SLC35A1: confidence 1, Aarhus | confidence 0, Array | confidence 2, FAANG
- SLC35F6: confidence 1, Aarhus | confidence 0, Array | confidence 2, FAANG
- SLC38A10: confidence 2, Aarhus | confidence 0, Array | confidence 1, FAANG
- SLC38A9: confidence 0, Aarhus | confidence 2, Array | confidence 1, FAANG
- SLC39A1: confidence 1, Aarhus | confidence 0, Array | confidence 2, FAANG
- SMN1: confidence 1, Aarhus | confidence 0, Array | confidence 2, FAANG
- SMPD1: confidence 1, Aarhus | confidence 0, Array | confidence 2, FAANG
- SPINT2 (serine peptidase inhibitor, Kunitz type 2): confidence 2, Aarhus | confidence 0, Array | confidence 1, FAANG
- STK25: confidence 2, Aarhus | confidence 0, Array | confidence 1, FAANG
- STOML2: confidence 2, Aarhus | confidence 0, Array | confidence 1, FAANG
- STX12: confidence 1, Aarhus | confidence 0, Array | confidence 2, FAANG
- SUGT1: confidence 1, Aarhus | confidence 0, Array | confidence 2, FAANG
- SUMF1: confidence 2, Aarhus | confidence 0, Array | confidence 1, FAANG
- SYNM: confidence 2, Aarhus | confidence 0, Array | confidence 1, FAANG
- TAF10: confidence 1, Aarhus | confidence 0, Array | confidence 2, FAANG
- TAOK1: confidence 1, Aarhus | confidence 2, Array | confidence 0, FAANG
- TAX1BP3: confidence 1, Aarhus | confidence 0, Array | confidence 2, FAANG
- TBXAS1: confidence 2, Aarhus | confidence 1, Array | confidence 0, FAANG
- TLR3: confidence 0, Aarhus | confidence 2, Array | confidence 1, FAANG
- TLX1: confidence 2, Aarhus | confidence 0, Array | confidence 1, FAANG
- TMBIM6: confidence 3, Array | confidence 2, FAANG
- TMSB4X: confidence 3, Aarhus; Array
- TNFRSF1B: confidence 3, Array | confidence 2, FAANG
- TRAF2: confidence 2, Aarhus | confidence 0, Array | confidence 1, FAANG
- TRIOBP: confidence 1, Aarhus | confidence 2, Array | confidence 0, FAANG
- TSPAN13: confidence 2, Aarhus | confidence 0, Array | confidence 1, FAANG
- TSR3: confidence 1, Aarhus | confidence 0, Array | confidence 2, FAANG
- TUBGCP2: confidence 2, Aarhus | confidence 0, Array | confidence 1, FAANG
- UBA7: confidence 2, Aarhus | confidence 0, Array | confidence 1, FAANG
- VIM: confidence 3, Aarhus; Array | confidence 2, FAANG
- VMA22: confidence 2, Aarhus | confidence 0, Array | confidence 1, FAANG
- WRNIP1: confidence 2, Aarhus | confidence 0, Array | confidence 1, FAANG
- YBX1: confidence 2, Aarhus | confidence 1, Array | confidence 3, FAANG
- Z4YP56_PIG: confidence 3, Aarhus
- ZBTB38: confidence 2, Aarhus; Array | confidence 0, FAANG
- ZNF706: confidence 3, Aarhus | confidence 1, Array | confidence 2, FAANG

Genes annotated directly: confidence 0, Aarhus (165):
A0A286ZP42_PIG A0A287AAB9_PIG A0A287ALJ8_PIG A0A5G2QGE6_PIG ABHD1 ABHD12B ABHD15 ADAMTS14 AKAP6 ALDH1A3 ANKS1B ARHGAP44 C11orf95 CACNA1C CAND2 CCL8 CCNB3 CDC25C CDK5R1 CFB CHD5 CLTRN CNFN COL4A5 COL7A1
CROCC CTLA4 CTXN1 CYP1A2 DBF4B DCUN1D2 DDX11 DLG3 DND1 EGR3 EML5 ENDOG ENO2 ENOX2 ESM1 ESPL1 ETV7 F1SAZ0_PIG F1SPW0_PIG F1SUY3_PIG FABP6 FAM133A FARP2 FGA FOSL1
FSCN2 GADL1 GAL3ST4 GAPT GNAT1 GPHA2 GPRASP2 GREM1 GRTP1 GTSE1 GZMA HAPLN3 HBE1 HOXB8 HRH1 I3LDA9_PIG IGSF5 IL17REL KIAA0754 KIF5C KLHL23 LAMA2 LAMC2 LOC100515788 LOC100516001
LOC100516891 LOC100522040 LOC100620627 LOC100621260 LOC100625662 LOC100627089 LOC396706 LOXL3 LURAP1 MBLAC2 METTL27 MIA MLKL MMACHC MPZ MSANTD1 MTX3 MYO19 NAP1L2 NBEA NMNAT1 NOX4 NPY NUDT12 PDZD4
PKMYT1 PLA2G5 PLXNA3 PORCN POU2F3 PP2D1 PPP1R1A PTN RAD54L RASAL1 RGMB RHBDL3 RMDN2 RPGR SEPSECS SERPINC1 SFTPC SGK2 SLC1A2 SLC26A2 SLC27A1 SLC5A3 SLITRK4 SLPI SNAP25
SOX5 SPIN3 SPOCK1 SSTR2 SUV39H2 SYCP3 SYN1 SYP TAP2 TLDC2 TMEM187 TMPRSS13 TNIP3 TNNI3 TNNT2 TREML2 TRPM2 TRPM4 TSPAN11 TSPAN6 TSPAN7 TSPOAP1 USP51 VMAC VSNL1
WDR54 WDR97 XRCC2 ZACN ZBED3 ZBTB3 ZC3HAV1L ZCCHC18 ZNF236 ZNF35 ZNF367 ZNF396 ZNF470 ZNF782 ZSWIM9

Genes annotated directly: confidence 1, Aarhus; FAANG | confidence 0, Array (1099):
FKBP1B, NTF3, TOMM40, FEM1C, ZNF239, KLHDC4, OLFML1, STARD5, ACBD5, MCM3, ABL1, TAF8, SLC4A1AP, KCNH2, DLGAP5, DIS3L, TRAPPC14, RNF157, HMGXB3, SH2B1, PIGH, LRRFIP2, HOXB4, LOX, CPT2,
USB1, USP47, TLNRD1, F1RN91_PIG, GGACT, RASIP1, FAM76B, MCPH1, NUDT5, TRAPPC12, ASNSD1, I3LN83_PIG, MRPL43, GBP2, C4orf33, GPATCH4, TPMT, GMPS, INTS10, GPX8, TNFSF13B, LOC100524737, MITD1, PRKAG2, GLI4,
KCNK6, CAMSAP1, PLA2G4A, DUSP3, LOC100152566, STING1, CRLF1, FASTKD2, EEF2K, LOC100739490, TLK2, PRPF31, GPR108, RUFY3, NUP107, UAP1, FGGY, ZBTB18, LMF1, ZDHHC7, IMPDH1, ZNF687, TMEM42, ZNHIT6, CD34,
PIAS3, TP53BP2, ZNF7, TUSC1, KPTN, PHKB, VIPAS39, NFRKB, CLDN10, WASHC1, RNF167, XRCC1, SPATA13, FUOM, KLRG1, ACTR6, HDAC10, KHK, SELENOT, PRSS23, KSR1, TRAPPC11, PKDCC, EMILIN2, RNF144B,
P2RX7, TBC1D20, ROBO4, ZC3HC1, THYN1, TACC3, UBE2T, HMBS, PNPLA2, RUSC2, ANTKMT, AKAP5, USP5, TTC4, MAIP1, KMT5A, KATNB1, TMEM242, ZCCHC8, SMYD5, ARHGEF11, ERN1, MSX1, ABHD17C, RAD52,
TMA16, SLC31A2, SLC46A3, CHMP6, ATR, CDK11, NR2F1, PAQR3, ALG5, CCDC9, LRSAM1, SNX16, HES6, ALKBH8, NCAPH2, CYREN, HMGCL, MTAP, PPP1R26, KMT2B, PTRH2, CHCHD10, ALDH4A1, CADM4, CCR5,
LACTB, SUGP2, ADSS2, C5orf15, CYP27A1, ZNF655, ZBTB48, MRPL2, RITA1, OXNAD1, MCUB, GABPB2, GNPDA2, BICRA, NOSTRIN, MGME1, GTPBP10, MRPL10, CAMK1, SNUPN, ENHO, PLGRKT, KIF1C, GLE1, L3MBTL3,
GDF11, NSD1, LRP11, ZNF740, PDE7A, RBM12B, PGAP3, CCAR2, UBTD1, ZNF789, SRPK2, IPO4, ZNF770, BATF3, CCNJL, FAM222B, FAM117A, EIF2D, GRHPR, MGRN1, SFXN3, UFSP2, FUBP3, SPC25, BLOC1S5,
PHACTR1, C1orf131, MTRR, STIM2, RASGRP4, COQ8A, ZFP1, OXSM, PRKRA, EXOSC2, ANKZF1, ISG20L2, CD27, ZFYVE27, ACOT8, TAGAP, TRNT1, RPRD1A, GPHN, ZMAT5, LOC100523789, PLCG1, DBF4, PHKG2, C5orf30,
ZNF624, CFL2, NIBAN2, ERCC4, SHE, GALNT11, GCC2, ST6GALNAC6, RPA2, PRRG2, UBE2O, POFUT1, STX4, ALG12, KCTD17, SCARF2, RBBP9, JADE1, GRB10, NDUFAF1, TBCCD1, GAA, PMM1, ANKMY2, PSEN2,
ACP6, DNAJA3, PAK1IP1, CLMP, TELO2, PCED1A, ST3GAL4, TBC1D17, GGPS1, PKP4, STRIP1, EBNA1BP2, PPIL1, LRRCC1, PHF1, ASB8, ABCC3, TIMM21, A0A5G2QKY7_PIG, CAMK2N1, PDE12, RXRG, INTS11, SMAD3, SLC29A4,
TRMO, SMIM19, PAICS, SLC16A7, BET1, RCHY1, S1PR2, LAMC3, HSPB8, RELL1, POLR1B, DAB2IP, MGAT3, I3LND9_PIG, DGUOK, TOPORS, ATF5, GGT5, SH3BP5L, ZC3H3, TMEM101, RPS27L, POLR2H, WDR3, SIRT1,
RDH11, TTLL12, SDC1, FCAMR, ATG2A, BNIP1, PNKP, PER1, TMEM168, WDR77, NOL8, HOXB2, DNAJB14, SIRAL2, C12orf49, MPI, ATOSB, CCDC61, TRIM21, BIN3, CYP51A1, CIAPIN1, SELENOO, VAV2, DENND2A,
XRCC6, CC2D1B, PDIA5, AP5M1, TMEM98, EXOSC1, TUBGCP6, DNAJC17, ZNF354B, CARD19, CERT1, FHIP1B, MEGF8, VPREB1, VWF, ZBTB7B, TAMM41, PSMD9, RAP1GDS1, TMEM156, YIF1B, SENP2, DHX58, ARL10, POLR3B,
NUF2, LEPROTL1, ANGEL2, ALG2, CCDC28A, WDR91, PITRM1, RCC1L, TNK2, TMEM150C, CHPF, THAP7, NEIL1, SCRN2, ARHGEF25, ZNF395, CBX8, WNT5B, GSTZ1, POFUT2, ISOC2, PIAS4, ELL2, KDELR3, IL17RC,
CTBP2, DTX4, ADPRS, MOB4, NDUFS1, CCR7, TARS1, LMF2, CHST12, ATL3, PTCD2, SMC5, MED10, MON1B, TMEM160, UBR7, P3H1, LIMCH1, TBC1D14, ACAD11, FAM149B1, CLK3, PCID2, CCDC107, PPP5C,
CD14, ZNF202, AEN, TAF3, VPS16, SLC35A3, ARL2BP, UBE3A, AEBP1, SCCPDH, RAPGEF5, GOT1, FAM78A, FAM193A, C2CD3, DISC1, LIG1, ZNF146, ORAI1, CDK1, PMS1, THAP4, DCUN1D4, DUSP28, THTPA,
PHYHD1, MFN2, NAGLU, LONRF1, EML3, SNX11, DNAJC15, NGDN, LACTB2, BLMH, S100PBP, RUVBL2, PVRIG, NDOR1, PSTPIP1, UBASH3A, TIMM10B, BAMBI, MRS2, ATG9A, TRAP1, PKD1, PTPN7, RGCC, WDR24,
RINT1, RXYLT1, KIAA0513, NIPAL3, BCL2L13, UBOX5, SRM, HTT, NELFB, NTN4, COP1, VPS11, TAF1A, C12orf10, GADD45G, NRIP1, TMEM222, RAB4A, GNPAT, PLAA, NOB1, SIK1, PEX2, GOLGA5, AOAH,
PRKAB1, EXOC6, TFPT, WDR46, GFER, PYCR2, TMEM151B, AMBRA1, TSPAN2, SPRY2, TRAPPC13, CRYGS, PWP1, MDC1, GSE1, ACOX3, TRIO, ZNF143, MCEE, EID1, CFAP20, THBS2, SLC33A1, CLN8, TRABD,
MRPL46, CDC40, MZT1, ZEB1, CECR2, SNX25, ZNF410, UBE2J2, SLC35F5, TAF13, CEP63, SMAD6, MCRS1, ID1, VPS4A, PTK7, BCAS4, PPME1, SEMA3G, BHLHA15, IGFBP6, CNTFR, ADGRA3, XPO4, MED8,
LZTFL1, ACAP1, TPRG1L, PYM1, LOC100522130, EMID1, HPS4, DAPK1, ECHDC3, BMP1, UBAC2, NOL10, DOLPP1, DCAKD, MKRN2, PCGF3, DENND3, GPN1, AKIRIN2, CYB5R4, ZC3H4, DAPL1, RNF122, PRIM2, UBXN8,
TMTC4, ANKRD46, ITGA2B, NUDT13, NEU1, THAP3, PHF14, OLFM1, POGLUT3, LOC100520329, LAYN, RRM2B, B9D2, CMSS1, ID4, AGPAT2, TAF11, STARD13, STAB1, BOD1, ARHGAP18, RNASEH1, ZNF283, RAD17, POLD2,
TMEM140, ARHGAP29, GATM, GORAB, ZNF335, PBX3, NSMAF, SLC35H1, RNF141, MRPS5, VWA1, CELF1, RHBDF1, NELFA, OAT, AGAP3, DCAF13, NUBPL, PPP2R5D, CUX1, DNPEP, KLF9, IL7, GNL3, TTI2,
GSDMD, MAMDC4, NPAT, ADAM15, SLC16A14, SLC25A16, GJA5, VARS2, DDX20, ALDOC, ZNF174, ATXN7L2, LOC100157391, GFM1, PPRC1, DDX24, CLEC14A, NOC4L, E2F6, ABHD4, ANKRD22, METTL21A, C4H8orf33, ADRA1B, MED27,
ATG16L1, NDUFAF2, TSC2, NIP7, MYCT1, UNG, CAPN5, GOLGB1, TMEM126B, NPR2, SYTL1, RECQL, CPOX, ZNF326, GET1, SLC25A40, MAN2C1, NKIRAS2, METTL14, NCLN, CHCHD4, L2HGDH, DDX56, C2orf49, TRIM68,
COIL, IRGQ, TLE2, POLR3E, SLC6A3, LMTK2, TLN2, OSR1, CDC123, DEPP1, NECTIN2, LARS2, GSKIP, TSPAN9, NSUN5, RAB4B, AKNA, HSD17B7, FBXO22, ST3GAL1, PGP, RFLNB, KCTD11, CNOT6, RHOF,
ZNF48, FOXRED2, LIMK1, ABCF2, NEU3, PLAU, A0A5G2R9S5_PIG, TACO1, HSF2BP, QSOX1, B3GALNT1, ASNS, RBM15B, SPSB3, FHIP2B, UROD, HABP4, NOP2, DZIP1, VPS18, FNTB, MTX1, TPST2, PUS7L, PEX13,
POLR1E, SDSL, GGH, SCAF1, ACAT2, RANBP6, LOC100158011, NDUFA5, AASDHPPT, LOC110259265, SMPD2, TUBGCP3, P3H3, MTFP1, GDF9, AGBL5, GTF2H3, UTP6, DCPS, ZNF518A, ITPKC, ZNF451, PTCD3, TSPAN12, IL12RB2,
STBD1, SPG21, DHX29, GABPB1, DHX30, TRIM4, PKD2, HOXB3, ARL11, HSF2, PTTG1, TOP3B, SCN1B, STXBP1, NEXN, GPC1, CDPF1, SMUG1, BPHL, GCNT1, CDC37L1, FAH, RFFL, PLXNB1, TRIP4,
DVL1, WRAP53, NOAZFP, PPFIBP1, HYKK, RPTOR, EFNA1, BRPF3, NIT2, BCL2L14, SDAD1, CD93, TTF1, FRMPD1, ARSB, NOPCHAP1, SCNM1, PPP1R21, FUT1, UCK1, MAFK, EDEM2, ZBTB2, VEGFC, NSRP1,
TMEM51, HSDL1, DIPK1B, LINS1, RHBDD3, SUMF2, AK1, UTP18, STK16, CRYZ, PDE7B, CUL5, NUP35, PAAF1, ACYP1, UNC45A, ABCB1, MTFMT, KCTD13, GPT, BST1, KIAA1143, ICMT, ANKRD11, NPRL3,
SLC7A1, NFATC2IP, ZSWIM8, A0A286ZHX0_PIG, FBXO48, R3HCC1L, CDH24, SETD1A, CASP9, NAA30, INTS1, C15orf48, PPP2R5B, MTG1, CDK2, LOC100514009, CPXM2, LOC100512926, PCYOX1L, MED25, HIBCH, PRMT9, MTFR1, DHX8, USP21,
SFSWAP, MBD1, RPAP1, HINT3, MIDEAS, CRLS1, RCBTB2, OSGEP, FKBP14, HID1, MINDY1, NUBP2, COPS7A, GIT1, GOLGA2, PTPN21, C19orf54, HEXIM2, INTS5, RANGRF, HACL1, WHAMM, NTAQ1, LYSMD4, DHX36,
ZNF467, SLC66A1, ETNPPL, RNF138, VGLL4, DHX40, OSGIN2, GOLT1B, IMMP2L, IL18BP, MOB3C, MCRIP2, PRSS55, ZNG1, OAS1, HK3, SYT2, LRRC32, ELL3, CTDP1, C11orf54, COASY, ATP6V1H, ST14, PNO1,
RRP9, NKX2-5, C1D, RPP25L, VPS52, OTUD6B, KRIT1, EMC10, UBXN2A, MPLKIP, SERPINB8, PMS2, GBE1, MTMR4, TMEM183A, MTERF2, CUL4B, BLTP2, MAGOHB, BZW2, TXNRD3, SNRNP35, LDLRAD4, APBB1, FXR2,
UBN1, IL10, B3GLCT, SLC25A25, MLX, PRIM1, BAP1, TDP2, ZNF276, LRRC8C, MAST2, AIG1, MRPS18B, CRYBG1, HAT1, ARMC8, ZNF787, FRMD8, LEMD2, TARBP2, HECTD4, NSMCE4A, ADAM8, UNC50, FOLR2,
TMEM129, ALDH5A1, MAP3K14, UQCRFS1, THBD, PDCD7, SYNRG, ETV1, PLEKHG3, PPP1R3B, KDM8, TMEM204, PPP2R3A, IRF2BP1, RAB34, EHBP1, LOC100513362, FAABTP, DNAJC18, GNL1, ZNF830, KTN1, B4GALT6, LOC110261043, KLHL20,
UBE2G2, AMIGO2, AP1AR, RNF121, HSF1, METTL5, AGTRAP, DYSF, AKT1S1, DCTN3, SLU7, CLCN1, URM1, IFRD2, ZNF76, PICK1, A0A5G2QE41_PIG, SMAD7, RPUSD1, CCDC71, RNF214, PRPSAP1, CDC42BPB, ACSS2, FDPS,
GTF2H2C, ACOT7, GPD2, TAF12, FBXO3, SLC45A4, ADAMTSL4, ALDH16A1, VPS26C, RNF7, CAMSAP2, OGFOD3, BCL7B, SCRN3, MRM1, POLR1A, RABGGTA, LIN52, PLA2G2D, B4GALT2, MRPS27, ZER1, BBS4, TAF6L, CDIP1,
TRIM65, ZNF839, CPSF2, REV1, USP36, NAGPA, ITGB4, SOCS6, TASOR2, GPR132, CRYAB, PRMT7, C3H2orf42, ABHD11, DECR2, TTC27, TRUB2, RAD54L2, WDR33, RNF123, LPCAT2, PLCD1, SLC52A2, C2CD2L, ZW10,
NSUN4, WIPI2, IFFO1, CALHM6, CEP104, ASAP2, HYAL1, PIK3R4, LOC100520491, LMBR1L, CD8B, RRS1, DNTTIP1, FLNC, GCLC, POP4, TUBA8, FJX1, SLC25A33, SLC75A1, ZBTB24, RDH14, SCD, FAM43A, TEX2,
PEX14, TEFM, GMDS, LOC102158088, IL15, RPUSD3, MIB2, EVI5L, ISCA2, TMUB2, KCNIP1, RUNX2, MRPS11, DHX34, DNAJC21, RBM27, LETM1, TXNL4A, C2CD2, AP1G2, E4F1, RTCA, PNPLA8, ANK3, AMFR,
CENPW, TRIM35, CHFR, SPART, GSTK1, CD200, EIF2B3, GTF3C6, BLTP3B, CNNM4, ZC2HC1A, EMC8, NEK1, SKIL, MDFIC, TIMM22, ATG12, EIF2AK1, POLG, METTL25B, PGAM2, MRPS31, IL18R1, INTS13

Genes annotated directly: confidence 0, Aarhus; Array (121):
A0A287AP59_PIG ADCY2 AK4 AK8 AMBP AMER1 ANGPT2 ANKRD33B ARHGAP6 ARNT2 ASPHD2 ASPM C15H2orf69 C8orf34 CA2 CABCOCO1 CAMK1D CAP2 CARD10 CDCA2 CDH7 CEACAM16 CEP41 CEP97 CLEC12A
CMYA5 COL4A6 CRYGN CSKMT CSPG4 CUL7 CYSLTR1 DHODH DIPK2B DNAH9 ELMOD2 F1S9H7_PIG FANCB FARP1 FBXL18 FBXO24 FFAR4 FZD7 GAN GDPD2 GFOD1 GFRA2 GPC4 GPR173 GPRASP3
GRIN3A GYPA HDAC8 HIPK4 I3L9Z6_PIG IDO1 IGFALS IGSF1 KCNB1 KIF18B KIF4A L1CAM LDB3 LOC100626604 LOC100737912 LRRC24 MANSC4 MARK1 MCCD1 MID2 MYCL NDUFB11 NEK8 NPFF NUAK1
OCRL PANX1 PHKA1 PLA2R1 PLXDC1 PPARA PPAT PPEF1 PRICKLE3 PWWP3B QRSL1 RAB11FIP4 RAI2 RASL11B REM1 RIMKLB ROBO2 SALL2 SEMA4G SHOX2 SLAMF9 SLC2A11 SLC30A4 SOBP SOX13
SVEP1 SYT9 TAFA3 TIPE3 TLCD1 TMEM255B TMLHE TRMT2B TUBE1 VANGL2 VASH2 WDR35 WFDC3 XRCC3 XYLT1 YOD1 ZNF2 ZNF449 ZNF514 ZNF711 ZNF81

Genes annotated directly: confidence 0, Aarhus; FAANG (359):
GFM2, CSGALNACT1, ZSWIM4, FEZ1, PDGFA, AOX1, PCDHGB5, IL4I1, TNFSF8, PHGDH, CLSTN3, TROAP, ZDHHC13, RASSF7, PELI3, ZWINT, EBPL, MYH7B, LOC102159834, WASF3, CDK5R2, PRDM11, PDE4A, ACOX2, IFNG,
LOC100513741, CYB5D2, HECW1, SYDE2, PODXL2, ZPBP2, DBR1, POLM, CRHBP, CHRNB4, LOC102162791, PRRG4, ACCS, CBX2, IRAK1BP1, POU2AF3, NPM2, KCNIP3, HUNK, SNAPC5, TMEM71, NAV2, FIGNL1, IFT140, MFAP2,
CLEC1A, PSTK, TTC8, FANCA, CCDC92, ZNF568, UEVLD, ZNF584, LOC100624559, PDZRN3, LOC397380, NDC80, THNSL1, LARGE1, IPPK, TMEM138, TEDC2, PCDHGB1, CAMKMT, SESN2, FAM131A, LYSMD1, RHBDL1, ZNF382, PC,
TSPAN18, ADAMDEC1, SFMBT1, RERGL, SARS2, IFT81, ARMC2, BUB1, KCNAB1, URGCP, MAP2K6, F1SL35_PIG, FGF1, TMEM92, COL14A1, RALGAPA2, TMEM74, ZSWIM1, TRIM2, ZNF569, TMEM220, LCMT2, PLXNA2, PCDHGA6, ZNF879,
NEK2, SLC23A1, ERBB2, MIOX, LOC100738134, A0A287B522_PIG, CCNF, SGMS2, ZNF484, TRPT1, ZFAT, CCDC77, ADAMTS7, TENT5B, ZNF84, DPEP2, SDR39U1, CNTN3, FDXR, NFE2L3, TSPAN5, CRYBG3, DZANK1, ARMC6, LARP6,
CD209, CGAS, TYW1, TDP1, IL18RAP, LOC102167351, JAKMIP1, LOC100517803, CRTC1, MINDY2, PLA2G6, ZNF554, MTCL1, RPP25, LINGO1, A0A287A4T4_PIG, ELP6, NDUFC2, SIRT4, TCTN2, SLN, MAD1L1, CCR2, RPS6KA2, HOOK2,
CDC42BPG, TMEM126A, ZNF496, WDR83, EGR2, MIPEP, CEP170B, CCN3, CHTF18, FCHSD1, CASQ2, GALNT6, TIMP4, GIMAP2, BORA, DNAJC28, ZNF213, SDHAF3, ROM1, A0A287A084_PIG, KLHL21, EXOC3L1, PGBD1, IQCB1, NEIL2,
PIGL, GAL3ST3, A0A287A0S5_PIG, PRPF40B, TMEM132A, PTCD1, LOXL1, MMP25, FADD, DRC4, CCDC89, KANK3, KIF3A, USP50, PUSL1, ZNF461, ADAMTS1, HERC5, FILIP1, DOLK, LDHD, SNAP47, DHRS13, CLGN, ZNF397,
F3, TTLL4, SLC12A2, TAF1C, LUZP2, I3L9K8_PIG, FN3K, TMEM216, LRP3, HBEGF, FANCE, FAAP24, POC1A, LARGE2, CHAC2, PRR11, GLI3, MAPK8IP1, RASGRF2, TRMU, KCTD18, PIDD1, REEP2, HARBI1, MAP3K6,
COL6A5, PER2, ZNF786, SLC46A1, TMEM117, MED26, LOC100621701, FIZ1, CEP78, UACA, AQP11, LOC110255283, OCIAD2, HGH1, A0A287BA55_PIG, MSS51, F1S2L9_PIG, VPS9D1, RUNDC3A, KIAA1755, STARD4, RGS12, HDHD5, F1RZL6_PIG, THSD1,
TONSL, ZNF668, GATB, ACSL6, FGF5, SIAH2, HK2, YME1L1, FBF1, LOC100525346, SPSB2, CENPT, TMEM9, ZSCAN20, IL1RAP, MSH3, TAC3, CCDC34, ZNF566, ALG1, ZSCAN31, GRHL3, PLCD3, ACOT6, PSMC3IP,
RBFOX2, GAPDHS, ZBTB49, ALKBH7, DLG4, E2F8, CFAP410, PURG, IKZF1, ZSWIM3, CDCA5, TNFSF14, CTH, I3LCT9_PIG, STK39, S1PR5, SFT2D2, APOF-2, CCR10, SLC67A2, ZNF653, KIF18A, COL4A3, MYH8, PLEKHH3,
RHBDL2, HSBP1L1, EPHA2, LOC102164731, ZNF614, ACBD4, PALM3, CHAF1B, P3H4, MGARP, TOX2, GKAP1, ARMC5, FBXW8, PPARGC1B, CHML, SPATA24, BEND6, LOC106504195, TMEM102, PCDH12, CEP19, ARHGAP22, PRX, PFKM,
CCM2L, DNASE1, METTL15, CBR3, SERPINI1, ZDHHC1, NLRX1, RAB3A, PRKCZ, LOC100623035, CEP162, PLEKHA4, SFR1, BGLAP, NAPEPLD, TCAP, CPT1C, LOC100625890, LOC100738050, LZTS3, ZNF135, DUSP23, UPK1B, KLC2, WHRN

Term: spleen
A highly vascular ductless organ that is located in the left abdominal region near the stomach or intestine of most vertebrates and is concerned with final destruction of red blood cells, filtration and storage of blood, and production of lymphocytes.
Identifier: BTO:0001281
Parent terms: is a lymphoid tissue; is a viscus; part of immune system
